Organism: Mus musculus
Source: Rat Genome Database disease ontology annotations
Evidence codes: IAGP association of genotype and phenotype; ISO sequence orthology

Genes annotated directly (3):
- Kifbp (kinesin family binding protein): IAGP from MouseDO; ISO from OMIM; ISO from CTD PMID:15883926; 1 more
- Ski (ski proto-oncogene): ISO from ClinVar PMID:15979919; ISO from ClinVar PMID:16199547
- Nek9 (NIMA (never in mitosis gene a)-related expressed kinase 9): ISO from ClinVar PMID:25741868

Disease: Goldberg-Shprintzen syndrome
A syndrome characterized by intellectual disability, specific facial gestalt and Hirschsprung's disease and that has material basis in homozygous mutation in the KIAA1279 gene on chromosome 10q21.1.
Identifier: DOID:0060481
Synonyms: Goldberg-Shprintzen megacolon syndrome; GOSHS; KIFBP-related disorder
Parent terms: is a autosomal recessive disease; is a Hirschsprung's disease; is a syndrome; is a Craniofacial Abnormalities
